Organism: Homo sapiens
Source: ChEA3 tissue library, retina
Content: genes co-expressed with the factor in samples of this tissue

Co-expressed genes (300):
RAPGEF1, ZDHHC3, ARF1, SLC7A1, ADM, TRPS1, FGF21, KCNK13, WIZ, ETF1, DOLPP1, STAU1, PDXDC1, CHAC1, NFATC2, SAMD4B, RNF149, MAJIN, HLA-A, IL5, PPP6R1, LASP1, MAP3K10, PSG2, BRD4,
OSBP, ARHGEF2, LARP1, SRXN1, SEC16A, MLF2, RBP7, DERL3, MSX1, DOCK6, SEL1L, MCOLN1, MIEF1, SESN2, PSMD11, SIRPA, REXO1, HDLBP, PKN1, TPM3, STK40, NOMO3, BARX1, RNF10, SBF1,
PIK3C2A, TESK1, ANKRD40, DAZAP1, GATAD2A, PIK3CB, HECA, HLA-B, DUX4L18, PREB, RAB5B, PRR18, CDR2L, MAFA, NET1, CD2AP, ATF3, RP11-244K5.6, AC079781.5, NOMO1, UBE2O, SEC61A1, MED26, FLNC, LITAF,
YBX2, P4HB, TNFRSF18, ELOVL5, UPF1, DUX4L26, DUX4L19, DUX4L16, OCRL, NFKBIB, GNA11, RP11-350E12.5, PTP4A2, SP5, KCTD13, CEBPA, TMEM248, ISCU, STRN4, HLA-C, UBQLN4P1, MLEC, PCDH1, CDK2AP2, RASSF3,
ZNF768, MAP2K7, ASNS, YIPF2, TRAPPC14, VAMP3, CSK, SHKBP1, MKX, PSMD3, UBE3C, ILRUN, TBXT, CREBBP, UBFD1, WWC3, MYPOP, CHMP4C, CD55, GNA13, ARFGEF3, SCAF1, IFNLR1, SIX2, MAP3K9,
MRAS, TMEM259, RUBCN, HCFC1, FOSL2, CALU, MAP1S, IQGAP1, CEBPG, LONP1, KLHDC7B, CERT1, TMEM121, PKNOX2, XPO6, VARS1, PHOSPHO1, STK11, PSAT1, CIZ1, ASB6, SLC35C1, CANT1, PCNX3, CASKIN2,
SLC31A1, ANKRD52, GARS1, C19orf38, FLII, WIPI1, ZNF865, CTH, MAPRE1, DLEC1P1, CUL4A, MESD, KMT2B, DAG1, HSPB8, GNB2, HSF1, ZNF598, NOP9, MAPKAPK2, MLX, RELA, CSNK1D, RNF26, UBQLN1,
RP11-216F5.1, FAM117A, SPATA2, RNF114, RP11-1292F20.1, ANXA11, ISM2, GCH1, KHSRP, MAEA, TPST1, NFE2L1, FAM174C, PLAGL2, ZBTB7B, BAHD1, HTR7, BHLHA15, AUP1, KXD1, ISCA1P4, RAB11FIP5, GLIS2, SLC38A12, TMED5,
GRB2, COPG1, CRACDL, ATG2A, LRFN3, DUX4L17, PICALM, OVOL2, GPAT3, MSMO1, RFNG, SAMD4A, UBN1, HSPH1, ADM2, MRGPRX2, EMC6, PGAM5P1, SEMA4D, SLC25A39, PRRC2A, SPCS3, MCAM, PGAP6, GAK,
CDC42EP1, MAP2K1, RER1, ATG9A, POMGNT1, JOSD1, NAA30, RP11-1281K21.9, SYVN1, NOMO2, RP3-336K20__B.2, CBARP, CCNK, SNAP29, CLPTM1, DCAF15, CLDN9, RPN1, INTS1, RAD23A, OAZ1, TMUB1, CTNNA1, RAI1, SLC35A2,
SETD1A, C1QL4, YTHDF3, TICAM1, P2RY2, PSMD8, OGFOD1, PTPN23, CC2D1A, CCSER2, MEF2B, KRT18P41, EPN1, OSGIN2, SERTAD2, AKAP17A, DRD5P1, CHRD, C17orf100, MARK2, REEP4, EIF4G1, AC255361.1, RNPEPL1, BIK,
RAB8A, POR, MYADM, SAMD10, NRDC, ERO1B, RAB5C, DNAJA2, YJU2B, GID4, SLC39A8, FBXW5, TMBIM1, SIRT6, TRABD, RNF123, RP11-153F5.3, PALLD, KRTAP5-1, RFX1, RPN2, AC087651.2, AP2A1, ZNF296, MED25

Transcription factor: ZNF213 (zinc finger protein 213)
